# thin body

Organism: Mus musculus
Source: Mouse Genome Informatics, Mammalian Phenotype annotations of single-gene genotypes

lean or slender in form

Genes whose perturbation gives this phenotype (8):
- Col1a1 (collagen, type I, alpha 1): Col1a1<M1Jrt>/Col1a1<+> PMID:24443344
- Alkal2 (ALK and LTK ligand 2): Alkal2<tm1Schl>/Alkal2<tm1Schl> PMID:35412887; Alkal2<tm1a(EUCOMM)Hmgu>/Alkal2<tm1a(EUCOMM)Hmgu> PMID:35412887
- scrny: scrny/scrny
- Ighmbp2 (immunoglobulin mu DNA binding protein 2): Ighmbp2<em1Cx>/Ighmbp2<em1Cx> PMID:36413117
- Dab1 (disabled 1): Dab1<scm-5J>/Dab1<scm-5J>
- Pycr2 (pyrroline-5-carboxylate reductase family, member 2): Pycr2<m1J>/Pycr2<m1J> PMID:33734376
- Npr3 (natriuretic peptide receptor 3): Npr3<skm1>/Npr3<skm1> PMID:23979929
- Ctcf (CCCTC-binding factor): Ctcf<em1Hyao>/Ctcf<+> PMID:38951485

Identifier: MP:0013138
Parent terms: is a decreased body size
